ENDOCYTIC VESICLE LUMEN
Homo sapiens, Enrichr library COMPARTMENTS Curated 2025

Set type: proteins located in a subcellular compartment
Resource: https://compartments.jensenlab.org/Search

Genes (23):
CTSL, APOB, SAA2, HSPH1, DLC1, HGS, HYOU1, HPX, LTF, APOE, GNLY, CSF3, HBB, APOA1, CALR, SPARC, PGLYRP1, SCGB3A2, HBA1, HBA2, MPO, HSP90AA1, HSP90B1
